Organism: Homo sapiens
Source: DIANA-TarBase v9 (part 4 of 4)

Targets supported by HITS-CLIP, PAR-CLIP, RNA-Seq, continued:
- WSB2 (WD repeat and SOCS box containing 2)
- ZBTB20 (zinc finger and BTB domain containing 20)
- ZNF704 (zinc finger protein 704)

Targets supported by HITS-CLIP, PAR-CLIP, RNA-Seq, qCLASH (46):
- ADAM9 (ADAM metallopeptidase domain 9)
- AK4 (adenylate kinase 4)
- ALDH9A1 (aldehyde dehydrogenase 9 family member A1)
- ARL4C (ARF like GTPase 4C)
- CAV1 (caveolin 1)
- CDC50A (cell division cycle 50 P4-ATPase accessory subunit A)
- CFL2 (cofilin 2)
- CLPTM1 (CLPTM1 regulator of GABA type A receptor forward trafficking)
- CRIM1 (cysteine rich transmembrane BMP regulator 1)
- CSF1 (colony stimulating factor 1)
- EEIG1 (estrogen-induced osteoclastogenesis regulator 1)
- EFCAB14 (EF-hand calcium binding domain 14)
- EPAS1 (endothelial PAS domain protein 1)
- EREG (epiregulin)
- F3 (coagulation factor III, tissue factor)
- FN1 (fibronectin 1)
- GAN (gigaxonin)
- GINM1 (glycosylated integral membrane protein 1)
- GLO1 (glyoxalase I)
- GLS (glutaminase)
- GNS (glucosamine (N-acetyl)-6-sulfatase)
- HELZ2 (helicase with zinc finger 2)
- IER3 (immediate early response 3)
- ITGB4 (integrin subunit beta 4)
- KIF23 (kinesin family member 23)
- KIRREL1 (kirre like nephrin family adhesion molecule 1)
- KLF10 (KLF transcription factor 10)
- LAPTM4A (lysosomal protein transmembrane 4 alpha)
- LIMK1 (LIM domain kinase 1)
- MOB1A (MOB kinase activator 1A)
- MYBL1 (MYB proto-oncogene like 1)
- NCEH1 (neutral cholesterol ester hydrolase 1)
- NETO2 (neuropilin and tolloid like 2)
- PANX1 (pannexin 1)
- PON2 (paraoxonase 2)
- PRKACB (protein kinase cAMP-activated catalytic subunit beta)
- RAB22A (RAB22A, member RAS oncogene family)
- REEP3 (receptor accessory protein 3)
- REEP5 (receptor accessory protein 5)
- SDC4 (syndecan 4)
- SGTB (small glutamine rich tetratricopeptide repeat co-chaperone beta)
- TGFB1I1 (transforming growth factor beta 1 induced transcript 1)
- VAMP3 (vesicle associated membrane protein 3)
- YOD1 (YOD1 deubiquitinase)
- ZFP36L1 (ZFP36 like 1 zinc finger CCCH-type)
- ZFP91 (ZFP91 zinc finger protein, atypical E3 ubiquitin ligase)

Targets supported by HITS-CLIP, PAR-CLIP, RNA-Seq, qCLASH, qPCR (1):
- ITGB8 (integrin subunit beta 8)

Targets supported by HITS-CLIP, PAR-CLIP, qCLASH (399):
AAK1, ABHD12, ACER2, ACTN4, ACVR1B, ADGRE5, AGL, AKAP10, AKR7A2, ANKFY1, ANKRD17, ANKRD29, ANKRD33B, API5, AQR, ARFGEF1, ARFGEF2, ARHGEF12, ARHGEF7, ARID2, ARID5B, ARIH1, ARL1, ARL6IP1, ARPC2,
ARPC4, ASB1, ASPM, ASXL2, ATAD2B, ATAD5, ATE1, ATG2A, ATG9A, ATP6V0D1, ATP9A, AXL, B4GALT5, BAG5, BAMBI, BAZ2A, BCL11B, BIRC5, BIRC6, BLTP3B, BMS1, BRAF, BTBD1, BTG2, BZW1,
C2CD2, C6orf120, C9orf40, CABLES1, CALM1, CAMK2N2, CAMTA1, CAND1, CAPZA1, CASC3, CC2D1A, CCNB1, CCT3, CD46, CDH1, CERS6, CES2, CHORDC1, CLIC4, CLPTM1L, CLTC, CNNM4, COA5, COG3, COQ10B,
COXFA4, CPD, CRTC2, CTDNEP1, CYP4F3, DDA1, DDI2, DDOST, DDX46, DIP2C, DMXL1, DNAJA4, DNM2, DOCK5, DPH5, DPY19L1, DST, DSTYK, DUSP1, DUSP2, DUSP5, DYNC1H1, EEF1G, EGFR, EMSY,
EPHA4, EPM2AIP1, EPRS1, ERGIC3, ERO1A, ERP29, EXPH5, FAABTP, FAM120A, FAM193A, FMNL2, FMR1, FOSL1, FOSL2, FOXK1, FOXK2, FRMD4A, GAB1, GAK, GAPDH, GAREM1, GARS1, GATD1, GBP3, GCN1,
GGNBP2, GIT2, GMPS, GPATCH2, GRPEL1, GSK3B, GSPT1, GTF3C4, GTPBP10, GXYLT1, H2AZ2, HEATR1, HECTD1, HLTF, HM13, HMGA2, HSP90AA1, HSPA8, HSPA9, IFT88, IGF2BP1, IGF2R, IGFBP3, IMMT, IPMK,
IRF9, ITGA6, ITPKB, JKAMP, KCTD9, KDM2A, KDM6A, KDSR, KLHL7, KMT2B, LAMTOR5, LAPTM4B, LARP4, LIF, LMAN1, LMCD1, LMNB1, LNPEP, LONP2, LPCAT3, LRBA, LRCH1, LRP6, LRRC1, LSM11,
LTAP1, MAK16, MAN1A1, MAP3K4, MAP3K5, MAP3K9, MAP7, MAPKAPK5, MAST2, MBD2, MCM6, MDM2, MED13, METAP1, METAP2, MFGE8, MIER2, MKI67, MKRN1, MLEC, MMD, MNT, MPZL1, MT-CO1, MT-CO3,
MT-ND5, MTCL2, MTDH, MYL6, MYLIP, MYO10, MYO1C, NAA50, NCAPD2, NDC1, NFAT5, NFIC, NIBAN2, NPEPPS, NR2C2AP, NRDC, NUP210, OTULIN, PAICS, PANK2, PATL1, PCNX1, PDIA3, PHAF1, PHC3,
PHF1, PHKB, PHLDA1, PIP4K2A, PIP4K2C, PIP4P1, PITPNA, PLEKHO2, POLR1B, POLR1E, PPIL2, PPP1R12B, PPP1R21, PPP1R37, PPP2R1B, PPP3CA, PPP4C, PPP4R3A, PRICKLE2, PRKCZ, PRKDC, PRRG4, PRXL2C, PSAP, PSAT1,
PSMB4, PSMB6, PTAR1, PTPN12, PURA, PYCR2, PYGB, PYGL, QKI, RAB11FIP1, RAB2A, RAB3GAP2, RAC1, RASA2, RASSF3, RBM28, RBM34, RBP1, RBSN, RDH10, RETREG2, RGMB, RHOU, RNF103, RNPS1,
ROCK1, RPN2, RPRD2, RPS27, RPS6KB1, RPS6KC1, RRAS2, RSL1D1, RUNDC1, SAMD10, SCO1, SCRIB, SDC1, SEC16A, SERBP1, SERINC1, SESN1, SESN2, SFT2D2, SIK1, SIK2, SKP2, SLAIN2, SLC12A2, SLC22A23,
SLC25A46, SLC29A2, SLC30A7, SLC35D1, SLC35F5, SLC38A2, SLC4A1AP, SLC4A7, SLC7A5, SMARCC2, SMARCD2, SMG1, SMYD5, SNTB2, SNX27, SNX30, SNX33, SNX5, SOWAHC, SOX12, SSH1, SSR3, STRN4, STT3B, STX12,
STX4, SUFU, SUGT1, SUPT16H, SUZ12, SYNJ1, SYT17, TADA2B, TBC1D17, TCERG1, TET3, TICRR, TMED5, TMEM106B, TMEM33, TMEM54, TNPO3, TOMM70, TPR, TRAF4, TRAM1, TRAPPC14, TRIAP1, TRIM28, TRIP13,
TSC22D2, TSPAN13, TSPAN17, TSR1, TTC21B, TTC39B, TTLL11, TXNDC5, UBE2G1, UBE2W, UBN2, UBQLN1, UBR3, UBR4, UBXN7, UHMK1, ULK1, UNK, UQCRFS1, UVSSA, VCPKMT, VEZF1, VKORC1L1, VPS13C, VPS26A,
WASL, WDFY2, WDHD1, WDR26, WDR36, XPO4, XPO5, XPO7, XRCC6, YME1L1, YWHAG, ZBTB10, ZC3H14, ZCCHC14, ZFP36, ZNF107, ZNF12, ZNF138, ZNF597, ZNF608, ZNF805, ZNF827, ZNF92, ZRANB1

Targets supported by HITS-CLIP, RNA-Seq (56):
- ABLIM3 (actin binding LIM protein family member 3)
- ACKR3 (atypical chemokine receptor 3)
- ADAMTS15 (ADAM metallopeptidase with thrombospondin type 1 motif 15)
- ANPEP (alanyl aminopeptidase, membrane)
- AQP1 (aquaporin 1 (Colton blood group))
- ARHGEF10 (Rho guanine nucleotide exchange factor 10)
- BPGM (bisphosphoglycerate mutase)
- CALD1 (caldesmon 1)
- CDKN2B (cyclin dependent kinase inhibitor 2B)
- CLDN1 (claudin 1)
- DAAM1 (dishevelled associated activator of morphogenesis 1)
- EPHA5 (EPH receptor A5)
- EPHB2 (EPH receptor B2)
- FAM3C (FAM3 metabolism regulating signaling molecule C)
- FBH1 (F-box DNA helicase 1)
- FBXO32 (F-box protein 32)
- FOXQ1 (forkhead box Q1)
- GEM (GTP binding protein overexpressed in skeletal muscle)
- GFPT2 (glutamine--fructose-6-phosphate transaminase 2)
- HAS2 (hyaluronan synthase 2)
- HEG1 (heart development protein with EGF like domains 1)
- IGF1 (insulin like growth factor 1)
- ITGB3 (integrin subunit beta 3)
- JAG1 (jagged canonical Notch ligand 1)
- KCNH1 (potassium voltage-gated channel subfamily H member 1)
- KCNJ12 (potassium inwardly rectifying channel subfamily J member 12)
- KCTD16 (potassium channel tetramerization domain containing 16)
- KLF4 (KLF transcription factor 4)
- LGR5 (leucine rich repeat containing G protein-coupled receptor 5)
- LIMS1 (LIM zinc finger domain containing 1)
- MAP1B (microtubule associated protein 1B)
- MEX3D (mex-3 RNA binding family member D)
- MRTFA (myocardin related transcription factor A)
- MYADM (myeloid associated differentiation marker)
- MYOCD (myocardin)
- NAV1 (neuron navigator 1)
- NAV2 (neuron navigator 2)
- NEURL1B (neuralized E3 ubiquitin protein ligase 1B)
- NGEF (neuronal guanine nucleotide exchange factor)
- NT5E (5'-nucleotidase ecto)
- NTN4 (netrin 4)
- PAQR5 (progestin and adipoQ receptor family member 5)
- PRAG1 (PEAK1 related, kinase-activating pseudokinase 1)
- RCAN3 (regulator of calcineurin 3)
- RPS6KA2 (ribosomal protein S6 kinase A2)
- SERPINE1 (serpin family E member 1)
- SERPINE2 (serpin family E member 2)
- SLC49A4 (solute carrier family 49 member 4)
- SLC9A2 (solute carrier family 9 member A2)
- SPDL1 (spindle apparatus coiled-coil protein 1)
- SYDE1 (synapse defective Rho GTPase activating protein 1)
- TINAGL1 (tubulointerstitial nephritis antigen like 1)
- TMEM87A (transmembrane protein 87A)
- UBASH3B (ubiquitin associated and SH3 domain containing B)
- VASN (vasorin)
- WNT5A (Wnt family member 5A)

Targets supported by HITS-CLIP, RNA-Seq, qCLASH (4):
- DEPDC1 (DEP domain containing 1)
- CYP2S1 (cytochrome P450 family 2 subfamily S member 1)
- SLC10A3 (solute carrier family 10 member 3)
- MAP3K6 (mitogen-activated protein kinase kinase kinase 6)

Targets supported by HITS-CLIP, qCLASH (148):
- AADAT (aminoadipate aminotransferase)
- ABCC3 (ATP binding cassette subfamily C member 3)
- ABCD3 (ATP binding cassette subfamily D member 3)
- AC132217.2
- ACTR5 (actin related protein 5)
- ADAMTS1 (ADAM metallopeptidase with thrombospondin type 1 motif 1)
- ARHGAP26 (Rho GTPase activating protein 26)
- ATF6 (activating transcription factor 6)
- ATP6V1G2-DDX39B (ATP6V1G2-DDX39B readthrough (NMD candidate))
- BICC1 (BicC family RNA binding protein 1)
- CCDC90B (coiled-coil domain containing 90B)
- CCT6A (chaperonin containing TCP1 subunit 6A)
- CDCA7L (cell division cycle associated 7 like)
- CDS1 (CDP-diacylglycerol synthase 1)
- CHD1 (chromodomain helicase DNA binding protein 1)
- CHPF (chondroitin polymerizing factor)
- COP1 (COP1 E3 ubiquitin ligase)
- COTL1 (coactosin like F-actin binding protein 1)
- CSMD3 (CUB and Sushi multiple domains 3)
- CUL7 (cullin 7)
- DCPS (decapping enzyme, scavenger)
- DDX18 (DEAD-box helicase 18)
- DDX19A (DEAD-box helicase 19A)
- DENND10 (DENN domain containing 10)
- DENND1B (DENN domain containing 1B)
- DHRS3 (dehydrogenase/reductase 3)
- DHX33 (DEAH-box helicase 33)
- DLG1 (discs large MAGUK scaffold protein 1)
- DNAAF9 (dynein axonemal assembly factor 9)
- DNAJC10 (DnaJ heat shock protein family (Hsp40) member C10)
- DNAL1 (dynein axonemal light chain 1)
- DOT1L (DOT1 like histone lysine methyltransferase)
- DR1 (down-regulator of transcription 1)
- EDN1 (endothelin 1)
- EEPD1 (endonuclease/exonuclease/phosphatase family domain containing 1)
- EIF4E (eukaryotic translation initiation factor 4E)
- ENSG00000256500
- ENSG00000259529
- ENSG00000268400
- ENSG00000282034
- ENSG00000284461
- ENSG00000285130
- ENSG00000285635
- ENSG00000285839
- EPHA6 (EPH receptor A6)
- ETFA (electron transfer flavoprotein subunit alpha)
- EXOC6B (exocyst complex component 6B)
- EXT1 (exostosin glycosyltransferase 1)
- FA2H (fatty acid 2-hydroxylase)
- FAM171B (family with sequence similarity 171 member B)
- FKBP14 (FKBP prolyl isomerase 14)
- FLVCR1 (FLVCR choline and heme transporter 1)
- FOS (Fos proto-oncogene, AP-1 transcription factor subunit)
- FRRS1L (ferric chelate reductase 1 like)
- FTL (ferritin light chain)
- FXN (frataxin)
- GALNT2 (polypeptide N-acetylgalactosaminyltransferase 2)
- GATA6 (GATA binding protein 6)
- GLYR1 (glyoxylate reductase 1 homolog)
- GOLGA4 (golgin A4)
- GOT1 (glutamic-oxaloacetic transaminase 1)
- HIC1 (HIC ZBTB transcriptional repressor 1)
- HMGN2 (high mobility group nucleosomal binding domain 2)
- HNRNPUL2-BSCL2 (HNRNPUL2-BSCL2 readthrough (NMD candidate))
- HTT (huntingtin)
- ID1 (inhibitor of DNA binding 1)
- INTS1 (integrator complex subunit 1)
- ISY1-RAB43 (ISY1-RAB43 readthrough)
- ITM2B (integral membrane protein 2B)
- KCNK12 (potassium two pore domain channel subfamily K member 12)
- KRT18 (keratin 18)
- LGALS1 (galectin 1)
- LOC114841035 (uncharacterized LOC114841035)
- LRPAP1 (LDL receptor related protein associated protein 1)
- LRRC40 (leucine rich repeat containing 40)
- LRRK1 (leucine rich repeat kinase 1)
- MAP3K11 (mitogen-activated protein kinase kinase kinase 11)
- MAST4 (microtubule associated serine/threonine kinase family member 4)
- MITF (melanocyte inducing transcription factor)
- MMADHC (metabolism of cobalamin associated D)
- MMP15 (matrix metallopeptidase 15)
- MMP24 (matrix metallopeptidase 24)
- MRTO4 (MRT4 homolog, ribosome maturation factor)
- MTBP (MDM2 binding protein)
- MTCL1 (microtubule crosslinking factor 1)
- MTMR14 (myotubularin related protein 14)
- MYCL (MYCL proto-oncogene, bHLH transcription factor)
- MYCN (MYCN proto-oncogene, bHLH transcription factor)
- NAP1L3 (nucleosome assembly protein 1 like 3)
- NHLRC2 (NHL repeat containing 2)
- NR2F2 (nuclear receptor subfamily 2 group F member 2)
- NR6A1 (nuclear receptor subfamily 6 group A member 1)
- NSUN4 (NOP2/Sun RNA methyltransferase 4)
- NUDT21 (nudix hydrolase 21)
- PAIP1 (poly(A) binding protein interacting protein 1)
- PAQR4 (progestin and adipoQ receptor family member 4)
- PEDS1 (plasmanylethanolamine desaturase 1)
- PGAM1 (phosphoglycerate mutase 1)
- PKP2 (plakophilin 2)
- PLD2 (phospholipase D2)
- PLEC (plectin)
- PLK2 (polo like kinase 2)
- PLP2 (proteolipid protein 2)
- PLPP1 (phospholipid phosphatase 1)
- POMP (proteasome maturation protein)
- PPP1R8 (protein phosphatase 1 regulatory subunit 8)
- PPP5C (protein phosphatase 5 catalytic subunit)
- PTPRO (protein tyrosine phosphatase receptor type O)
- QARS1 (glutaminyl-tRNA synthetase 1)
- RAB40B (RAB40B, member RAS oncogene family)
- RALGAPA1 (Ral GTPase activating protein catalytic subunit alpha 1)
- RASAL2 (RAS protein activator like 2)
- RBM41 (RNA binding motif protein 41)
- RGPD5 (RANBP2 like and GRIP domain containing 5)
- RHOBTB3 (Rho related BTB domain containing 3)
- RIPK2 (receptor interacting serine/threonine kinase 2)
- RYR2 (ryanodine receptor 2)
- SAMD4A (sterile alpha motif domain containing 4A)
- SCRN2 (secernin 2)
- SEZ6L2 (seizure related 6 homolog like 2)
- SKIC2 (SKI2 subunit of superkiller complex)
- SMCHD1 (structural maintenance of chromosomes flexible hinge domain containing 1)
- SPRYD7 (SPRY domain containing 7)
- STRIP2 (striatin interacting protein 2)
- SUV39H1 (SUV39H1 histone lysine methyltransferase)
- TBC1D12 (TBC1 domain family member 12)
- TCFL5 (transcription factor like 5)
- TESK1 (testis associated actin remodelling kinase 1)
- TLNRD1 (talin rod domain containing 1)
- TM9SF4 (transmembrane 9 superfamily member 4)
- TMEM178B (transmembrane protein 178B)
- TMEM62 (transmembrane protein 62)
- TNFRSF1B (TNF receptor superfamily member 1B)
- TNFSF15 (TNF superfamily member 15)
- TOM1L1 (target of myb1 like 1 membrane trafficking protein)
- TOMM20 (translocase of outer mitochondrial membrane 20)
- TRIO (trio Rho guanine nucleotide exchange factor)
- TRPC4AP (transient receptor potential cation channel subfamily C member 4 associated protein)
- TTLL12 (tubulin tyrosine ligase like 12)
- TUBA1B (tubulin alpha 1b)
- UBE2H (ubiquitin conjugating enzyme E2 H)
- VIM (vimentin)
- VPS37A (VPS37A subunit of ESCRT-I)
- VTI1A (vesicle transport through interaction with t-SNAREs 1A)
- VWA1 (von Willebrand factor A domain containing 1)
- WDR59 (WD repeat domain 59)
- YWHAQ (tyrosine 3-monooxygenase/tryptophan 5-monooxygenase activation protein theta)
- ZNF598 (zinc finger protein 598, E3 ubiquitin ligase)

Targets supported by Luciferase Reporter Assay (1):
- TNFSF12 (TNF superfamily member 12)

Targets supported by Luciferase Reporter Assay, PAR-CLIP (3):
- DYNLT1 (dynein light chain Tctex-type 1)
- RB1 (RB transcriptional corepressor 1)
- RBL2 (RB transcriptional corepressor like 2)

Targets supported by Luciferase Reporter Assay, qPCR (2):
- COL4A3 (collagen type IV alpha 3 chain)
- LAMA3 (laminin subunit alpha 3)

Targets supported by Microarrays (19):
- BCL2A1 (BCL2 related protein A1)
- CASP1 (caspase 1)
- CATSPERE (catsper channel auxiliary subunit epsilon)
- CCL4 (C-C motif chemokine ligand 4)
- CHRNA5 (cholinergic receptor nicotinic alpha 5 subunit)
- FAM111B (FAM111 trypsin like peptidase B)
- IFT70B (intraflagellar transport 70B)
- LAD1 (ladinin 1)
- MGAM2 (maltase-glucoamylase 2 (putative))
- MGMT (O-6-methylguanine-DNA methyltransferase)
- MRGPRX3 (MAS related GPR family member X3)
- NUDT13 (nudix hydrolase 13)
- OR10H1 (olfactory receptor family 10 subfamily H member 1)
- PLN (phospholamban)
- RSAD2 (radical S-adenosyl methionine domain containing 2)
- TAS2R4 (taste 2 receptor member 4)
- TIPIN (TIMELESS interacting protein)
- TMEM17 (transmembrane protein 17)
- TNFSF10 (TNF superfamily member 10)

Targets supported by PAR-CLIP (1046):
ABCF2 ACADM ACTA2 ACTG1 ADAM15 ADAMTS14 ADAMTS3 ADAT2 ADCY7 ADGRF4 AEN AHNAK AHR AIFM2 AKAP19 ALDH16A1 ALG1 ALG11 ALKBH8 ALOXE3 AMDHD2 AMMECR1 AMPD3 ANAPC15 ANGPT1
ANKRD23 ANKRD46 ANKRD49 ANO8 ANXA4 AOC2 AOC3 AP1S1 AP1S3 AP4S1 APOBEC3F APOBEC3G APOOL AQP2 AQP3 AREG AREL1 ARF5 ARHGEF16 ARHGEF2 ARHGEF5 ARL15 ARL3 ARL5A ARMC5
ARMC7 ARPC3 ASAH2B ASIC3 ATAD3A ATAD3B ATAT1 ATF7 ATG101 ATG16L1 ATP13A3 ATP13A5 ATP5F1A ATP5IF1 ATP5MC1 ATP6V0A4 ATRAID ATXN7-1 AUNIP AZGP1 AZI2 AZIN1 B3GALT6 B3GNT3 B3GNT5
BAG6 BAIAP2L2 BAIAP3 BCL2L13 BCS1L BEND4 BET1 BET1L BHLHE22 BID BLNK BLOC1S3 BMF BMP3 BMP8B BNIP3L BORA BRSK1 BSCL2 BSG BTBD2 BTLA BTN2A1 C11orf58 C12orf75
C12orf76 C19orf44 C19orf48P C1GALT1 C1orf116 C1orf226 C1orf52 C2orf69 C3orf18 C6orf163 CA13 CADM1 CALCRL CARD8 CARM1 CASP8AP2 CAST CASZ1 CBX8 CCDC12 CCDC138 CCDC14 CCDC141 CCDC51 CCDC69
CCDC86 CCDC88C CCDC97 CCDC9B CCHCR1 CCN1 CCN3 CCNG2 CCNL1 CD101 CD207 CD226 CD28 CD320 CD33 CD4 CD48 CD70 CD80 CDC40 CDCA5 CDH24 CDK2AP2 CDR2 CDT1
CEBPB CENPB CENPV CEP170B CEP41 CETN3 CFAP54 CFC1B CFHR3 CHAMP1 CHCHD3 CHLSN CHMP4C CHPF2 CHRAC1 CIB2 CILP2 CISD2 CKAP4 CLDN11 CLDN12 CLN3 CLU CLUH CMKLR1
CNIH4 CNOT3 CNTF CNTRL COA8 COG8 COL11A2 COL18A1 COL19A1 COMMD3 COMMD6 COPS7B COQ2 COX7A2L CPA4 CPT1A CR2 CRAT CREB3L1 CREB5 CREBZF CRK CRY1 CSF2RB CSNK2A3
CTHRC1 CTNNA1 CTSL CTU1 CUL9 CUTC CXCL3 CXCL5 CXCL6 CXorf38 CYB5R3 CYP27A1 CYP4F11 DAB2 DBNDD1 DBNL DCAF4L2 DDIAS DENND1C DGKA DHPS DHX32 DIAPH3 DIPK2A DKC1
DNAJA3 DNAJB4 DNAJC5B DNAJC9 DNLZ DOK3 DPM1 DRAM1 DSE DUOX1 DUS3L DUSP22 DYNAP DYRK3 EBF4 EBNA1BP2 EBP EDA2R EDC4 EDIL3 EDN2 EEF1D EEF1E1 EFL1 EFNA4
EGLN3 EHD4 EID1 EIF2AK2 EIF2D EIF2S2 EIF3K ELF2 ELMO2 ELOC EMC10 EMC3 ENSA ENSG00000204422 ENSG00000272822 ENTPD6 ENTR1 EPHX1 EPS15L1 EPSTI1 ERAP2 ERI1 EXOC7 FAM110C FAM13A
FAM53C FAM86C1P FAS FASTK FBXL18 FCMR FCRLA FDPS FEZ2 FGL2 FICD FIGN FIP1L1 FIRRM FKBP1C FLYWCH1 FNDC10 FOXA3 FSD2 FTSJ1 FUS FZD1 GAB2 GADD45A GALR2
GAS2L1 GCA GCC1 GCOM1 GDI2 GIPC1 GIPC2 GJA3 GLIS2 GLRX5 GMPPB GMPR GNG7 GOLGA8B GOLPH3L GOSR2 GPALPP1 GPAM GPR137 GPR174 GRB14 GRIN2D GRINA GRWD1 GSTO2
GTPBP1 GTPBP2 GUK1 H2AX H2BC15 H3-3B HAS3 HBD HBE1 HBS1L HDAC7 HDGF HDHD3 HIST1H3B HLA-C HLA-DPA1 HLA-DQA1 HLX HMGCL HMGCR HMMR HMX3 HOMER2 HOXA9 HOXB3
HOXB6 HOXC6 HPRT1 HS3ST5 HS3ST6 HSD17B7 HSPA5 HSPB6 HTRA2 HUS1 HVCN1 HYCC1 IBA57 ICOSLG IER2 IFNGR2 IFNLR1 IGFLR1 IGSF8 IL12A IL17RC IL4R IL6 ILDR1 INHBA
IPO4 IRF1 IRF2BP1 IRF8 IST1 ITGA3 ITGB1 ITPA JMJD1C JMJD6 JRKL KCNB1 KCNN3 KCNQ4 KCTD15 KDELR2 KDM5C KIF15 KIF22 KIF24 KLC1 KLF13 KLHL26 KLHL28 KLHL42
KMT2E KREMEN1 KRT81 LACTB2 LAMA5 LAMB3 LAMTOR1 LAMTOR4 LARGE2 LCE1A LCK LDOC1 LEFTY1 LHFPL6 LIMD1 LIN28A LINC02693 LINS1 LITAF LLGL1 LPAR6 LPIN2 LRATD1 LRP11 LRP5L
LRRC56 LSM1 LSS LTBP4 LTV1 LY6E LYRM4 LZTS3 MAGEB1 MAIP1 MAP1S MAP3K20 MAP4K1 MAX MC1R MCCC2 MCF2L MCTP2 MECP2 MED21 MESD METTL21A METTL4 MFAP3 MFAP5
MFSD2A MGARP MIB1 MICALL1 MIMS2 MKRN3 MLX MMAA MOB1B MOB3B MOSMO MOSPD1 MPPE1 MROH6 MRPL18 MRPL19 MRPL22 MRPL24 MRPL27 MRPL4 MRPL43 MRPL49 MRPL50 MRPS12 MRRF
MSN MSTO1 MTARC2 MTCP1 MTERF1 MTERF4 MTFR1 MTG2 MTPAP MTTP MUC5B MUS81 MXD1 MYBBP1A MYEOV MYORG MYOZ3 NAA11 NAA40 NAALADL2 NAIF1 NALF2 NBL1 NBN NBPF10
NBPF14 NCK1 NCKAP5L NCKIPSD NCOR2 NDEL1 NDUFA11 NDUFB3 NDUFS2 NEBL NECTIN1 NEK2 NEK3 NEK8 NENF NEU3 NFKBIA NFYC NGRN NIPAL1 NKIRAS2 NKX1-2 NLRC5 NMD3 NMUR2
NOC2L NOCT NOP14 NOP2 NOPCHAP1 NOS3 NPM3 NPR3 NPW NSMCE2 NUCB2 NUCLEOLIN NUDT18 NUDT5 NUMA1 NUP37 NUP42 NUP54 NXPH4 OAS3 OASL OCIAD2 OCLN ODAPH ODR4
ONECUT3 OR2B6 OR51B2 OR5D14 OR7C2 ORAI1 ORC1 OS9 OTUD4 OTUD6B OVOL1 OXNAD1 P2RY1 PABIR3 PACSIN2 PAFAH1B2 PAFAH2 PAIP2 PALM PARD6B PARD6G PARK7 PARP1 PARP10 PARP16
PARVB PBX2 PCDH15 PCLAF PCMTD2 PDCD6 PDCL PDE4DIP PDP1 PDZD11 PER1 PET117 PEX7 PFDN2 PFN2 PGBD2 PHACTR2 PHF8 PHTF1 PI3 PIAS4 PIF1 PIGC PIGH PIGP
PIGT PIK3C2A PIM2 PITX2 PLCL2 PLEKHB2 PLEKHG4B PLEKHG5 PLEKHG6 PLPP3 PMF1 PMM2 PNKD PNPLA4 PNPLA6 POLD3 POLDIP3 POLG POLR1F POLR2A POLR2F POLR3D PON1 POP1 POU2F2
PPFIA3 PPIA PPIL6 PPL PPM1B PPP1CA PPP1R14C PPP1R16B PPP1R27 PPP2R5B PRCC PRDM11 PRDM14 PROSER2 PRPS2 PRR5 PRSS23 PRXL2B PSMB5 PSMD6 PSMD9 PSME3IP1 PTDSS2 PTPN2 PTPN7
PUS10 PWP1 PWWP2B PXT1 PXYLP1 PYCR1 PYURF QDPR QRSL1 QTRT2 R3HCC1 RAB11A RAB14 RAB27A RAB3D RAB5IF RAD51AP1 RAD9A RAET1E RAG1 RALBP1 RASIP1 RBBP8 RBCK1 RBM22
RBM42 RBMX RBP3 RCE1 RECQL4 RERE REST RFC1 RFC5 RFT1 RFX8 RGS1 RGS10 RGS20 RGSL1 RHBDD2 RHBDF2 RHNO1 RHOF RIN1 RMC1 RNASEL RNF111 RNF166 RNF170
RNF38 RNF6 RNF7 ROS1 RP1 RPL15 RPL17-C18orf32 RPL22 RPL27A RPL36A RPL36AL RPLP1 RPP25L RPS13 RPS17 RPS29 RRP36 RTBDN RTN4 RUFY3 RUNX2 RWDD2A S100A16 S100P S1PR1
SAC3D1 SACK1F SACK1H SAE1 SALL3 SAMD4B SAMD9L SANBR SAP30BP SARM1 SAT2 SATB1 SATB2 SAV1 SBF1 SBK1 SCAMP4 SCARB1 SCGB3A2 SCMH1 SCN11A SDHD SDR16C5 SDSL SELENOM
SEM1 SEMG2 SEPTIN8 SERINC3 SERPINB5 SERTAD2 SERTM1 SETDB1 SF3A1 SF3A2 SF3B4 SFT2D1 SGPL1 SGSH SH3BGRL3 SH3PXD2B SH3TC1 SHFL SHOX SHTN1 SIX1 SLAMF1 SLC10A4 SLC12A7 SLC16A13
SLC1A1 SLC20A2 SLC22A3 SLC25A17 SLC25A21 SLC25A25 SLC25A42 SLC26A11 SLC35A1 SLC35E3 SLC35E4 SLC35G1 SLC38A5 SLC39A4 SLC39A7 SLC44A4 SLC4A5 SLC52A1 SLC60A2 SLC6A3 SLCO4A1 SLCO4C1 SLFN13 SMAP2 SMARCAL1
SMG9 SMIM12 SNRPB SNX1 SNX8 SNX9 SOCS2 SORBS3 SP100 SP3 SPATA22 SPC25 SPINT1 SPINT2 SPMIP1 SPMIP4 SPR SRA1 SRI SRRT SSH3 SSR1 SSU72 STAG2 STAT5A
STEAP1 STEAP2 STK11 STK40 STMN1 STMN3 STMP1 STRIP1 SUCLA2 SUMF1 SUSD2 SYMPK SYTL5 SYVN1 SZRD1 TAAR6 TACO1 TANGO2 TAPBP TBC1D10C TBC1D5 TBKBP1 TBX19 TCEA2 TCTN1
TDRD12 TECR TELO2 TENT5A TERF2IP TESK2 TFCP2L1 THAP5 THEM4 THG1L THUMPD1 THUMPD3 TIMM29 TIMM44 TIMM8A TIMM8B TIPE2 TJP2 TLR1 TMA16 TMC5 TMCO6 TMEM134 TMEM151A TMEM161A
TMEM182 TMEM201 TMEM25 TMEM250 TMEM41A TMEM42 TMEM68 TMEM94 TMEM97 TMPPE TMPRSS11E TNFAIP8 TNFRSF10A TNFRSF8 TNFSF11 TNFSF4 TNNT1 TPD52 TRABD TRABD2A TRADD TRIB3 TRIM13 TRIM14 TRIM22
TRIM35 TRIM38 TRIM4 TRIM41 TRIM55 TRIM59 TRIM65 TRMO TROAP TSC22D4 TSEN54 TSLIG3A TSN TSPAN31 TSPAN6 TSSC4 TTC31 TTF1 TUBA1C TUBGCP2 TUSC2 TWIST1 TWNK TXNL4A TYSND1
UBASH3A UBC UBE2D2 UBE2D3 UBE2D4 UBE2E3 UBXN6 UCP3 UGT8 ULBP1 ULK3 UNG URGCP USB1 USF1 USH1G USP26 USP39 USP44 UTP20 UTP23 VCL VGLL3 VGLL4 VIPAS39
VPS26C VPS37B VTI1B WBP1L WDFY4 WDR12 WDR37 WDR41 WDR45B WDR74 WDR82 WDTC1 WHAMM XRCC3 XRRA1 YARS2 YEATS4 YIPF2 ZBED5 ZBED8L ZBTB14 ZBTB24 ZBTB3 ZC3H10 ZDHHC11
ZDHHC6 ZEB1 ZFAND1 ZFAND4 ZFP30 ZFP62 ZFP64 ZFPM1 ZFYVE1 ZFYVE19 ZHX1-C8orf76 ZIC5 ZMAT2 ZMAT3 ZMYM5 ZNF101 ZNF165 ZNF185 ZNF195 ZNF202 ZNF217 ZNF221 ZNF257 ZNF28 ZNF280C
ZNF283 ZNF3 ZNF318 ZNF347 ZNF354B ZNF37A ZNF391 ZNF394 ZNF395 ZNF397 ZNF417 ZNF419 ZNF429 ZNF446 ZNF473 ZNF490 ZNF496 ZNF510 ZNF513 ZNF518A ZNF518B ZNF519 ZNF525 ZNF526 ZNF549
ZNF551 ZNF559 ZNF561 ZNF606 ZNF614 ZNF681 ZNF684 ZNF689 ZNF7 ZNF700 ZNF717 ZNF772 ZNF789 ZNF800 ZNF81 ZNF813 ZNF850 ZNF91 ZNF99 ZSCAN12 ZSCAN20

Targets supported by PAR-CLIP, RNA-Seq (23):
- ADAM19 (ADAM metallopeptidase domain 19)
- ATF3 (activating transcription factor 3)
- C3orf52 (chromosome 3 open reading frame 52)
- CDH2 (cadherin 2)
- CHURC1 (churchill domain containing 1)
- DAZAP2 (DAZ associated protein 2)
- EEIG2 (EEIG family member 2)
- GDF15 (growth differentiation factor 15)
- HRH1 (histamine receptor H1)
- IKBIP (IKBKB interacting protein)
- JPT1 (Jupiter microtubule associated homolog 1)
- KCNG1 (potassium voltage-gated channel modifier subfamily G member 1)
- MT2A (metallothionein 2A)
- PLCXD2 (phosphatidylinositol specific phospholipase C X domain containing 2)
- PUDP (pseudouridine 5'-phosphatase)
- RND3 (Rho family GTPase 3)
- RNF149 (ring finger protein 149)
- RNH1 (ribonuclease/angiogenin inhibitor 1)
- RUNX1 (RUNX family transcription factor 1)
- S100A11 (S100 calcium binding protein A11)
- TMEM123 (transmembrane protein 123)
- TMEM64 (transmembrane protein 64)
- TPM1 (tropomyosin 1)

Targets supported by PAR-CLIP, RNA-Seq, qCLASH (1):
PLK3

Targets supported by PAR-CLIP, qCLASH (11):
ATP1B1, FTH1, HIBCH, LIPH, MT-ND3, PKMYT1, PLPP5, PRELID1, RFC3, SP140L, SRGAP2C

Targets supported by RNA-Seq (33):
FOXL1, PPP1R13L, HTR1D, PITPNM3, LBH, PID1, PHLDB1, TRIM47, LTBP2, SAMD9, FOXC2, TNFRSF12A, P3H2, PDLIM7, GADD45B, TUFT1, SUN2, FOSB, DCBLD1, MGLL, IL11, LYPD1, TNS4, CDC42EP3, PLAUR,
P4HA3, GARIN4, KRT80, CMTM3, CASP4, TPST1, JUN, TEX30

Targets supported by qCLASH (51):
ACAD9 ACOT8 ALG3 ARRDC2 BBC3 C2orf72 CENPX COX5B CTSC EEF1B2 FAAP100 FN3K GC H4C15 HELB HNF1B KAZALD1 LRWD1 MDH1 MRPL39 MT-ATP8 MT-CYB MT-ND1 MT-ND2 MT-ND4
MT-ND4L MT1E MTMR11 NFE2L3 P3H4 PATE2 PHYH POLR1D PPIAL4G QRFPR RAB43 RAD51C RBPMS RDH11 RETSAT RNF135 RPL31 RPS25 SELENOS SNX29 TMSB4X TRAPPC1 UBE2G2 UPB1 WDR77
ZNF625-ZNF20

microRNA: hsa-miR-17-5p
